T cell receptor signaling pathway (GO:0050852)
Mus musculus, miEAA, GO Annotations indirect mature

microRNAs (161):
mmu-let-7b-5p mmu-miR-106a-5p mmu-miR-106b-5p mmu-miR-10a-5p mmu-miR-10b-5p mmu-miR-1187 mmu-miR-1192 mmu-miR-1195 mmu-miR-1198-5p mmu-miR-124-3p mmu-miR-125a-5p mmu-miR-1264-3p mmu-miR-126a-5p mmu-miR-129-5p mmu-miR-136-5p mmu-miR-142a-5p mmu-miR-144-3p mmu-miR-146a-3p mmu-miR-146a-5p mmu-miR-149-5p mmu-miR-150-5p mmu-miR-153-3p mmu-miR-155-5p mmu-miR-15a-5p mmu-miR-17-5p
mmu-miR-181a-5p mmu-miR-1894-3p mmu-miR-1894-5p mmu-miR-1896 mmu-miR-1898 mmu-miR-190a-5p mmu-miR-1912-3p mmu-miR-1928 mmu-miR-1933-3p mmu-miR-1941-3p mmu-miR-1953 mmu-miR-1958 mmu-miR-1983 mmu-miR-199a-5p mmu-miR-19b-3p mmu-miR-1b-5p mmu-miR-205-5p mmu-miR-20a-5p mmu-miR-20b-5p mmu-miR-210-3p mmu-miR-2183 mmu-miR-21a-5p mmu-miR-221-3p mmu-miR-222-3p mmu-miR-223-3p
mmu-miR-224-5p mmu-miR-24-3p mmu-miR-26a-5p mmu-miR-27a-3p mmu-miR-27a-5p mmu-miR-27b-3p mmu-miR-296-3p mmu-miR-297a-5p mmu-miR-297b-3p mmu-miR-297b-5p mmu-miR-297c-5p mmu-miR-298-5p mmu-miR-301b-3p mmu-miR-3057-3p mmu-miR-3060-3p mmu-miR-3064-5p mmu-miR-3082-5p mmu-miR-3085-3p mmu-miR-3089-5p mmu-miR-3090-3p mmu-miR-3093-5p mmu-miR-3097-3p mmu-miR-30e-5p mmu-miR-3100-5p mmu-miR-3108-5p
mmu-miR-323-3p mmu-miR-324-3p mmu-miR-329-3p mmu-miR-331-5p mmu-miR-338-5p mmu-miR-340-5p mmu-miR-345-3p mmu-miR-3475-3p mmu-miR-34b-5p mmu-miR-362-3p mmu-miR-362-5p mmu-miR-363-5p mmu-miR-376b-3p mmu-miR-376c-3p mmu-miR-378a-3p mmu-miR-381-3p mmu-miR-384-3p mmu-miR-3969 mmu-miR-412-3p mmu-miR-421-3p mmu-miR-425-5p mmu-miR-434-3p mmu-miR-450b-3p mmu-miR-450b-5p mmu-miR-463-3p
mmu-miR-466a-3p mmu-miR-466a-5p mmu-miR-466b-3p mmu-miR-466c-3p mmu-miR-466d-3p mmu-miR-466d-5p mmu-miR-466e-3p mmu-miR-466e-5p mmu-miR-466f mmu-miR-466f-3p mmu-miR-466h-5p mmu-miR-466i-3p mmu-miR-466i-5p mmu-miR-466j mmu-miR-466k mmu-miR-466l-3p mmu-miR-466l-5p mmu-miR-466m-3p mmu-miR-466m-5p mmu-miR-466n-3p mmu-miR-466n-5p mmu-miR-466o-3p mmu-miR-466p-3p mmu-miR-466p-5p mmu-miR-466q
mmu-miR-467f mmu-miR-467g mmu-miR-471-3p mmu-miR-488-3p mmu-miR-495-3p mmu-miR-5098 mmu-miR-5101 mmu-miR-511-3p mmu-miR-5113 mmu-miR-5116 mmu-miR-5119 mmu-miR-539-3p mmu-miR-541-5p mmu-miR-582-5p mmu-miR-665-3p mmu-miR-669c-5p mmu-miR-669f-3p mmu-miR-669m-3p mmu-miR-669m-5p mmu-miR-669n mmu-miR-673-5p mmu-miR-675-3p mmu-miR-692 mmu-miR-703 mmu-miR-709
mmu-miR-712-5p mmu-miR-717 mmu-miR-742-3p mmu-miR-743a-3p mmu-miR-743b-3p mmu-miR-7a-5p mmu-miR-7b-5p mmu-miR-804 mmu-miR-875-3p mmu-miR-9-5p mmu-miR-93-5p
